Organism: Homo sapiens
Source: Harmonizome dataset GeneRIF Biological Term Annotations
Set type: biological term
Association: gene-biological term associations from literature-supported statements describing functions of genes
Measurement: association by literature curation

Genes (9):
- AKT1 (AKT serine/threonine kinase 1)
- ARHGAP1 (Rho GTPase activating protein 1)
- ARHGEF1 (Rho guanine nucleotide exchange factor 1)
- CD44 (CD44 molecule (IN blood group))
- PIK3CA (phosphatidylinositol-4,5-bisphosphate 3-kinase catalytic subunit alpha)
- PLXNB1 (plexin B1)
- PTH (parathyroid hormone)
- RHOA (ras homolog family member A)
- ROCK1 (Rho associated coiled-coil containing protein kinase 1)

Gene set: rok
